Relations of Homo sapiens DMKN in curated interaction databases, through Pathway Commons

DMKN interacts with APP (BioGRID) [PMID 21832049]; ARAF (IntAct/BioGRID) [PMID 32707033]; ATP6AP2 (BioGRID) [PMID 33961781]; BAG6 (IntAct/BioGRID) [PMID 32296183]; C18orf21 (BioGRID) [PMID 33961781]; CCNC (BioGRID) [PMID 33961781]; ELAVL1 (BioGRID) [PMID 19322201]; ESR2 (BioGRID) [PMID 29509190]; FCF1 (IntAct/BioGRID) [PMID 28514442, 33961781]; FOXD4 (IntAct/BioGRID) [PMID 25609649]; GAD2 (IntAct/BioGRID) [PMID 32296183]; GOT1 (BioGRID) [PMID 33961781]; HNRNPH1 (BioGRID) [PMID 26760575]; HSPA5 (IntAct) [PMID 22735594]; NHLRC2 (BioGRID) [PMID 31594818]; RBM24 (IntAct/BioGRID) [PMID 26186194, 28514442]; SGTA (IntAct/BioGRID) [PMID 32296183]; SGTB (IntAct/BioGRID) [PMID 32296183]; SMAD4 (BioGRID) [PMID 31932471]; SOX2 (BioGRID) [PMID 34732716]; SSUH2 (BioGRID) [PMID 33961781]; UBQLN1 (IntAct/BioGRID) [PMID 32296183]; UBQLN2 (IntAct/BioGRID) [PMID 32296183]; ZDHHC19 (BioGRID) [PMID 33961781]; ZSCAN12 (IntAct/BioGRID) [PMID 28514442, 33961781].